Organism: Mus musculus
Source: TFLink, small- and large-scale evidence (part 3 of 3)

Targets, continued:
Ppp2r3a, Ppp2r5a, Ppp3ca, Ppp3cb, Ppp3cc, Ppp4r1, Ppp4r2, Ppp4r3b, Ppp4r3c1, Ppp4r3c2, Ppp4r4, Ppp5c, Ppp6c, Ppt1, Pram1, Pramel11, Pramel14, Pramel16, Pramel17, Pramel21, Pramel27, Pramel30, Pramel31, Pramel4, Pramel5,
Pramel55, Pramel57, Pramel6, Pramel61, Prap1, Prb1a, Prdm10, Prdm11, Prdm15, Prdm6, Prdm9, Prdx2, Prdx3, Prdx6, Prelid1, Prelid3a, Prex2, Prg2, Prickle2, Prim1, Prim2, Primpol, Prkaa1, Prkacb, Prkag2,
Prkar1a, Prkar1b, Prkca, Prkcb, Prkcd, Prkce, Prkcq, Prkd2, Prkg1, Prkg2, Prkn, Prl, Prl2c3, Prl3c1, Prl3d1, Prl3d3, Prl7c1, Prl8a1, Prl8a6, Prl8a8, Prl8a9, Prlr, Prmt2, Prmt3, Prmt5,
Prmt7, Prmt9, Prn, Prnp, Procr, Prodh, Prok1, Prokr2, Prom1, Prop1, Prorp, Prorsd1, Proser1, Proser3, Prox2, Prpf19, Prpf3, Prpf31, Prpf38b, Prpf4, Prpf40a, Prpf40b, Prps1, Prps1l1, Prpsap1,
Prr14, Prr14l, Prr15l, Prr16, Prr18, Prr19, Prr27, Prr5l, Prr7, Prrc2b, Prrc2c, Prrx2, Prss1, Prss16, Prss1l, Prss28, Prss3, Prss33, Prss35, Prss3l, Prss41, Prss43, Prss44, Prss45, Prss47,
Prss50, Prss59, Prtg, Prtn3, Prune1, Prxl2a, Prxl2c, Psat1, Psd, Psd3, Psd4, Psen2, Psg16, Psip1, Psma3, Psma6, Psma7, Psmb8, Psmb9, Psmc2, Psmc3, Psmc4, Psmd1, Psmd11, Psmd13,
Psmd14, Psmd2, Psmd4, Psmd5, Psme2, Psme3ip1, Psme4, Psmf1, Psmg4, Pspc1, Psph, Psrc1, Pstk, Pstpip1, Ptar1, Ptbp1, Ptbp2, Ptbp3, Ptch2, Ptcra, Ptdss2, Ptgdr2, Ptger3, Ptger4, Ptges,
Ptges3, Ptgfr, Ptgs2, Pth2r, Ptk2b, Ptk6, Ptov1, Ptp4a2, Ptp4a3, Ptpdc1, Ptpn1, Ptpn11, Ptpn12, Ptpn13, Ptpn18, Ptpn2, Ptpn20, Ptpn22, Ptpn3, Ptpn4, Ptpn5, Ptpra, Ptprc, Ptprd, Ptprg,
Ptprh, Ptprj, Ptprs, Ptprt, Ptpru, Ptprz1, Pttg1, Pttg1ip, Pum2, Pum3, Pura, Pus10, Pus7, Pus7l, Pvr, Pwp1, Pwwp2b, Pwwp3a, Pxdc1, Pxn, Pycr2, Pygl, Pygm, Pyroxd1, Pyroxd2,
Qars1, Qpct, Qpctl, Qrfp, Qrfpr, Qrich2, Qsox2, Qtman, Qtrt2, R3hdm1, R3hdm2, Rab11fip3, Rab11fip4, Rab13, Rab17, Rab19, Rab21, Rab22a, Rab23, Rab27a, Rab2a, Rab2b, Rab32, Rab34, Rab36,
Rab3gap2, Rab3il1, Rab5a, Rab5b, Rab5c, Rab5if, Rab6a, Rab7b, Rabac1, Rabgap1, Rabgap1l, Rabgef1, Rabl3, Rabl6, Rac1, Racgap1, Rack1, Rad1, Rad18, Rad21, Rad21l, Rad51ap1, Rad51b, Rad51c, Rad52,
Rad54b, Rad54l2, Rad9b, Radil, Raf1, Rag1, Rag2, Ralb, Ralgapa2, Ralgapb, Ralgps2, Ralyl, Ramac, Ramacl, Ramp3, Ranbp3, Ranbp3l, Rap1a, Rap1gap2, Rap2a, Rapgef1, Rapgef2, Rapgef3, Rapgef4, Rapgef5,
Rapgef6, Raph1, Rars1, Rars2, Rasa1, Rasa2, Rasa3, Rasa4, Rasal2, Rasal3, Rasef, Rasgef1c, Rasgrp3, Rasl10b, Rasl11b, Rassf1, Rassf5, Rassf7, Rassf8, Rassf9, Raver1, Rax, Rb1, Rb1cc1, Rbak,
Rbbp4, Rbbp6, Rbbp7, Rbbp8, Rbbp8nl, Rbck1, Rbfox2, Rbfox3, Rbl1, Rbl2, Rbm11, Rbm14, Rbm15, Rbm15b, Rbm19, Rbm25, Rbm28, Rbm33, Rbm39, Rbm4, Rbm41, Rbm43, Rbm44, Rbm46, Rbm47,
Rbm48, Rbm5, Rbm6, Rbm8a, Rbms1, Rbms3, Rbp7, Rbpj, Rbpms, Rbpms2, Rbx1, Rcan1, Rcan2, Rcbtb1, Rcbtb2, Rcc1, Rcc1l, Rcc2, Rchy1, Rcn1, Rcor3, Rd3, Rdh10, Rdh16, Rdh5,
Rdh7, Rec114, Rec8, Recql, Recql5, Reg2, Reg3a, Reg3d, Reg4, Relch, Rell2, Reln, Rem1, Ren1, Renbp, Reps1, Rere, Resf1, Retn, Retnla, Retreg1, Rexo1, Rexo4, Rexo5, Rfc1,
Rfc2, Rfc3, Rfc5, Rflna, Rft1, Rftn1, Rfx3, Rfx4, Rfx5, Rfxap, Rgma, Rgmb, Rgs1, Rgs10, Rgs12, Rgs14, Rgs18, Rgs2, Rgs21, Rgs22, Rgs6, Rgs8, Rgs9, Rgsl1, Rhbdd1,
Rhbdd2, Rhbdf2, Rhbdl2, Rheb, Rhebl1, Rhoa, Rhobtb1, Rhoc, Rhod, Rhoj, Rhot1, Rhot2, Rhox4c, Rhpn2, Ric1, Rif1, Rigi, Riiad1, Rilpl1, Rimkla, Rimklb, Rims1, Rims3, Rin2, Ring1,
Rint1, Riox1, Riox2, Ripk1, Ripk3, Ripor1, Ripor2, Ripor3, Rita1, Rlf, Rmc1, Rmdn2, Rmdn3, Rmi2, Rmnd5b, Rmp64, Rnase2a, Rnase2b, Rnase4, Rnaseh2a, Rnasel, Rnd3, Rnf10, Rnf111, Rnf113a2,
Rnf115, Rnf123, Rnf125, Rnf130, Rnf133, Rnf135, Rnf145, Rnf146, Rnf149, Rnf150, Rnf152, Rnf166, Rnf167, Rnf170, Rnf181, Rnf182, Rnf183, Rnf185, Rnf19a, Rnf19b, Rnf20, Rnf207, Rnf213, Rnf214, Rnf215,
Rnf216, Rnf222, Rnf227, Rnf26, Rnf31, Rnf32, Rnf38, Rnf43, Rnf6, Rnf7, Rnft1, Rnft2, Rngtt, Rnh1, Rnmt, Rnpc3, Rnpep, Rnpepl1, Ro60, Robo3, Rogdi, Romo1, Ropn1, Ror1, Ror2,
Rora, Rorc, Rp1, Rpain, Rpap1, Rpap2, Rpe65, Rpgrip1, Rpgrip1l, Rpl10a, Rpl13, Rpl13a, Rpl15, Rpl21, Rpl22l1, Rpl24, Rpl26, Rpl27, Rpl27rt, Rpl35, Rpl38, Rpl41, Rpl5, Rpl6, Rpl7,
Rpl7a, Rpl7l1, Rpl9, Rpl9-ps6, Rpn1, Rpn2, Rpp21, Rpp40, Rprd2, Rps10, Rps18, Rps18-ps6, Rps19, Rps20, Rps21, Rps23, Rps25, Rps3, Rps3a1, Rps4x, Rps6ka1, Rps6ka5, Rps6ka6, Rps6kb1, Rps6kb2,
Rps6kc1, Rps7, Rps8, Rpsa, Rptn, Rptor, Rpusd4, Rraga, Rras, Rrbp1, Rrm2b, Rrp1b, Rrp8, Rsbn1, Rsf1, Rskr, Rsl24d1, Rsph10b, Rsph14, Rsph3a, Rspry1, Rsrc2, Rsu1, Rtca, Rtcb,
Rtel1, Rtf1, Rtkn2, Rtn4, Rtp3, Rufy1, Rufy3, Rundc3a, Runx1t1, Runx2, Runx3, Rusc2, Rusf1, Ruvbl2, Rwdd3, Rwdd4a, Rxfp1, Rxfp2, Rxra, Ryk, S100a13, S100a3, S100a8, S100pbp, S1pr2,
S1pr3, Saa2, Saa4, Saal1, Sac3d1, Sack1b, Sacs, Sae1, Safb, Samd10, Samd12, Samd13, Samd7, Samt3, Sanbr, Sap25, Sap30, Sap30bp, Sap30l, Sardh, Sart1, Sart3, Sat1, Sat2, Satb1,
Sbf1, Sbf2, Sbno1, Sbp, Sbsn, Sc5d, Scaf1, Scai, Scamp1, Scamp2, Scamp5, Scand1, Scap, Scaper, Scara3, Scara5, Scarb1, Scart2, Scfd1, Scfd2, Scgb1b24, Scgb1b30, Scgb2b2, Scgn, Schip1,
Sclt1, Scly, Scmh1, Scn1a, Scn3b, Scn4a, Scnm1, Scnn1b, Scp2, Scrib, Scrn1, Scube2, Scube3, Sdad1, Sdc3, Sdcbp, Sde2, Sdf2l1, Sdf4, Sdha, Sdhaf2, Sdhaf3, Sdk1, Sdk2, Sdr16c5,
Sdr16c6, Sdr42e1, Sdr9c7, Sdsl, Sec11a, Sec14l2, Sec14l3, Sec16a, Sec16b, Sec22a, Sec22c, Sec23a, Sec23b, Sec24a, Sec24b, Sec24d, Sec31a, Sec61a1, Sec61a2, Sec61g, Sec63, Seh1l, Selenbp1, Selenbp2, Selenoh,
Selenop, Selplg, Sema3a, Sema3b, Sema3c, Sema3d, Sema3e, Sema4a, Sema4d, Sema4f, Sema6b, Sema6c, Sema6d, Semp2l1, Senp2, Senp3, Senp6, Sepsecs, Septin1, Septin11, Septin12, Septin14, Septin4, Septin7, Septin9,
Serac1, Serf2, Sergef, Serhl, Serinc4, Serpina10, Serpina12, Serpina1b, Serpina3m, Serpina5, Serpina7, Serpinb12, Serpinb1c, Serpinb2, Serpinb3d, Serpinb6a, Serpinb6d, Serpinb7, Serpinb9, Serpinb9d, Serpinb9f, Serpinb9h, Serpinc1, Serpind1, Serpinf1,
Serpinf2, Sertad2, Sertad3, Sertm1, Sertm2, Sesn3, Set, Setd2, Setd3, Setd7, Setx, Sez6l, Sez6l2, Sf3a2, Sf3b1, Sf3b5, Sfi1, Sfmbt1, Sfpq, Sfrp2, Sfrp5, Sfswap, Sft2d1, Sftpd, Sfxn5,
Sgca, Sgcb, Sgcd, Sgce, Sgcg, Sgf29, Sgip1, Sgk1, Sgk3, Sgms1, Sgo2, Sgsh, Sgsm2, Sgsm3, Sgta, Sh2d3c, Sh2d5, Sh2d7, Sh3bgr, Sh3bgrl2, Sh3bp2, Sh3bp5, Sh3d19, Sh3gl3, Sh3glb1,
Sh3rf2, Sh3rf3, Shank1, Shbg, Shc4, Shcbp1l, She, Shf, Shisa3, Shisa5, Shkbp1, Shmt1, Shmt2, Shoc2, Shprh, Shroom3, Shtn1, Siah2, Sidt1, Siglec5, Siglecg, Siglech, Siglecl2, Sigmar1, Sik3,
Sike1, Sil1, Simc1, Sipa1l1, Sipa1l3, Siral2, Sirpa, Sirpb1a, Sirpb1c, Sirt1, Sirt6, Sis, Siva1, Six1, Six4, Six6, Skic2, Skic8, Skida1, Skint10, Skint11, Skint3, Skint4, Skint5, Skint6,
Skint8, Sla, Slain1, Slain2, Slamf1, Slamf6, Slbp, Slc10a1, Slc10a2, Slc10a3, Slc10a4, Slc10a4-ps, Slc11a1, Slc11a2, Slc12a6, Slc13a1, Slc13a4, Slc13a5, Slc15a2, Slc15a4, Slc15a5, Slc16a11, Slc16a13, Slc16a2, Slc16a4,
Slc16a6, Slc16a9, Slc17a1, Slc17a2, Slc17a3, Slc17a4, Slc17a9, Slc18a1, Slc18b1, Slc19a3, Slc1a1, Slc1a2, Slc1a3, Slc1a5, Slc22a15, Slc22a20, Slc22a21, Slc22a26, Slc22a29, Slc22a5, Slc22a6, Slc23a1, Slc23a2, Slc23a3, Slc23a4,
Slc24a2, Slc24a5, Slc25a12, Slc25a14, Slc25a17, Slc25a21, Slc25a23, Slc25a24, Slc25a25, Slc25a34, Slc25a39, Slc25a40, Slc25a43, Slc25a46, Slc25a51, Slc26a1, Slc26a10, Slc26a3, Slc26a7, Slc27a5, Slc28a2, Slc2a10, Slc2a13, Slc2a3, Slc2a5,
Slc2a7, Slc2a9, Slc30a3, Slc30a6, Slc30a7, Slc30a9, Slc31a1, Slc31a2, Slc34a2, Slc35a3, Slc35a5, Slc35b1, Slc35b4, Slc35d2, Slc35d3, Slc35e2, Slc35e3, Slc35f1, Slc35f2, Slc35f5, Slc35f6, Slc36a3, Slc37a1, Slc38a11, Slc38a12,
Slc38a3, Slc38a4, Slc38a7, Slc38a8, Slc39a10, Slc39a12, Slc39a14, Slc39a3, Slc39a4, Slc3a2, Slc40a1, Slc41a2, Slc41a3, Slc44a3, Slc45a3, Slc46a1, Slc46a2, Slc47a1, Slc49a3, Slc4a10, Slc4a1ap, Slc4a2, Slc4a3, Slc4a5, Slc4a8,
Slc4a9, Slc51b, Slc5a11, Slc5a12, Slc5a4b, Slc5a6, Slc5a7, Slc5a9, Slc60a2c, Slc66a2, Slc67a1, Slc68a1, Slc68a2, Slc6a11, Slc6a12, Slc6a13, Slc6a15, Slc6a19, Slc6a20b, Slc6a5, Slc71a2, Slc75a1, Slc7a15, Slc7a3, Slc7a7,
Slc8a3, Slc8b1, Slc9a2, Slc9a4, Slc9a5, Slc9b2, Slco1a4, Slco1a5, Slco1a6, Slco1a8, Slco2b1, Slco3a1, Slco4a1, Slco6c1, Slco6d1, Slf1, Slfn1, Slfn3, Slfn4, Slfn5, Slfnl1, Slit2, Slit3, Slk, Slmap,
Slx4, Slx4ip, Smad1, Smad3, Smad4, Smad5, Smad6, Smad7, Smad9, Smap1, Smap2, Smarca5, Smarcb1, Smarcc2, Smarcd2, Smarcd3, Smarce1, Smc1a, Smc2, Smc3, Smc4, Smchd1, Smco1, Smcp, Smcr8,
Smg5, Smg6, Smim31, Smim33, Smim40, Smim43, Smlr1, Smndc1, Smo, Smok3c, Smpd2, Smpd4, Smpdl3a, Smr2, Smr2l, Smtnl1, Smug1, Smurf1, Smurf2, Smyd2, Smyd3, Smyd4, Snai2, Snap23, Snap25,
Snap47, Snap91, Snapc2, Sncaip, Snd1, Sned1, Snf8, Snrk, Snrnp200, Snrnp27, Snrnp40, Snrpb2, Snrpd1, Snrpd2, Snta1, Sntg1, Sntg2, Sntn, Snurf, Snx1, Snx10, Snx11, Snx13, Snx14, Snx16,
Snx17, Snx21, Snx30, Snx31, Snx32, Snx4, Snx5, Snx7, Snx8, Soat1, Soat2, Socs3, Socs7, Sod2, Sohlh2, Son, Sorbs2, Sorl1, Sort1, Sos2, Sostdc1, Sox13, Sox14, Sox21, Sox5,
Sox6, Sp100, Sp140, Sp140l2, Sp5, Sp6, Sp8, Spaca1, Spaca5, Spaca6, Spaca7b, Spag1, Spag16, Spag9, Spam1, Spanxn4, Sparcl1, Spart, Spast, Spata1, Spata13, Spata17, Spata2, Spata20, Spata21,
Spata25, Spata2l, Spata31d1a, Spata31e2, Spata31f1a, Spata31f3, Spata6, Spata6l, Spata7, Spats2, Spats2l, Spdl1, Spdya, Spdye4a, Spdye4b, Spdye4c, Specc1, Speer2, Speer3, Speer4f2, Spef1, Spef2, Speg, Spg7, Sphk1,
Sphkap, Spice1, Spin1, Spink10, Spink11, Spink5, Spink8, Spire2, Spmip1, Spmip11, Spmip2, Spmip6, Spmip7, Spmip9, Spns2, Spon1, Spopl, Spout1, Spp2, Sppl2a, Sppl2b, Sppl3, Spr, Sprn, Sprr1b,
Sprr2b, Sprr2d, Sprr2g, Sprr2h, Sprr2j-ps, Sprr3, Sprr5, Spta1, Sptan1, Sptb, Sptbn1, Sptbn2, Sptbn4, Sptlc2, Sptlc3, Spx, Sqor, Sra1, Src, Srcap, Srd5a3, Srebf1, Srebf2, Srek1ip1, Srfbp1,
Srgap2, Sri, Srl, Srm, Srp72, Srpk1, Srpk2, Srrd, Srrm1, Srrm3, Srrt, Srsf1, Srsf10, Srsf11, Srsf2, Srsf3, Srsf5, Srsf6, Srsf9, Srxn1, Ssb, Ssbp1, Ssbp3, Ssc4d, Ssh1,
Ssh2, Ssmem1, Sspn, Sspo, Ssr1, Sstr1, Sstr3, Ssu72, Ssx2ip, Ssxb13, St18, St3gal1, St3gal6, St6gal1, St6gal2, St6galnac2, St8sia5, Stab2, Stag1, Stag3, Stam, Stap1, Stap2, Stard10, Stard13,
Stard3nl, Stard4, Stard5, Stard6, Stard9, Stat3, Stat5a, Stat5b, Stau1, Stc1, Stfa2l1, Stim1, Stimate, Stip1, Stk10, Stk11, Stk16, Stk17b, Stk26, Stk3, Stk32c, Stk33, Stk36, Stk38, Stk4,
Stk40, Stmn2, Stmnd1, Stn1, Stom, Ston1, Ston2, Stpg4, Stradb, Strap, Strip1, Strn4, Stt3a, Stx12, Stx19, Stx1b, Stx2, Stx4a, Stx5a, Stx6, Stxbp2, Stxbp3, Stxbp5l, Stxbp6, Styk1,
Sucla2, Suclg2, Suco, Suds3, Sugp2, Sulf1, Sulf2, Sult1b1, Sult1d1, Sult1e1, Sult2a1, Sult2a2, Sult2a3, Sult2a5, Sult2a8, Sult5a1, Sumf1, Sumo2, Sun1, Sun3, Suox, Supt20, Supt6, Supv3l1, Surf1,
Surf2, Surf6, Susd4, Suv39h2, Sv2a, Sv2b, Sval2, Svil, Svip, Svop, Svopl, Svs3b, Swi5, Swt1, Sybu, Sycp2l, Syn3, Syne2, Syne4, Syngap1, Synj1, Synj2, Synj2bp, Synpo2, Synpr,
Synrg, Syt1, Syt14, Syt15, Syt16, Sytl1, Sytl4, Szt2, Taar2, Taar3, Taar7b, Taar7d, Taar8a, Taar8b, Tac2, Tacc1, Tacc2, Tada1, Tada2a, Tada3, Taf11, Taf12, Taf1c, Taf3, Taf6l,
Taf9b, Tafa1, Tagap, Tamalin, Tanc1, Tanc2, Tango2, Tank, Taok2, Taok3, Tapbp, Tapbpl, Tapt1, Tarbp2, Tardbp, Tarm1, Tas1r1, Tas1r2, Tas2r103, Tas2r106, Tas2r114, Tas2r116, Tas2r119, Tas2r123, Tas2r124,
Tas2r13, Tas2r131, Tas2r134, Tas2r135, Tas2r140, Tas2r143, Tas2r16, Tasp1, Tat, Tatdn1, Tatdn3, Tax1bp1, Tbata, Tbc1d1, Tbc1d10a, Tbc1d12, Tbc1d14, Tbc1d15, Tbc1d16, Tbc1d19, Tbc1d21, Tbc1d22a, Tbc1d30, Tbc1d31, Tbc1d5,
Tbc1d9, Tbc1d9b, Tbcd, Tbce, Tbcel, Tbl1xr1, Tbl2, Tbp, Tbpl1, Tbrg1, Tbx19, Tbx20, Tbx22, Tbx3, Tbx4, Tbx5, Tbxas1, Tc2n, Tcap, Tcea2, Tceal6, Tceanc2, Tcerg1l, Tcf12, Tcf21,
Tcf24, Tcf4, Tchhl1, Tchp, Tcirg1, Tcl1b5, Tcn2, Tcof1, Tcp11l1, Tcp11l2, Tcte2, Tdg, Tdh, Tdo2, Tdp1, Tdrd7, Tdrp, Tead2, Tectb, Tedc1, Tedc2, Tef, Tekt1, Tekt5, Tektl1,
Telo2, Ten1, Tenm1, Tenm2, Tenm3, Tenm4, Tent4b, Tent5d, Terf1, Terf2, Tert, Tesmin, Tet2, Tex10, Tex12, Tex14, Tex15, Tex2, Tex29, Tex30, Tex36, Tex53, Tex55, Tex9, Tfam,
Tfap2b, Tfap2c, Tfap2d, Tfap4, Tfb1m, Tfb2m, Tfcp2, Tfdp2, Tfe3, Tfeb, Tfec, Tfg, Tfpi2, Tfpt, Tfr2, Tfrc, Tgds, Tgfb1, Tgfb3, Tgfbrap1, Tgs1, Thap12, Thap3, Thap4, Thbd,
Thbs2, Thbs3, Them4, Themis, Thg1l, Thoc1, Thoc2l, Thoc6, Thra, Thrap3, Thsd4, Thsd7a, Thsd7b, Thumpd3, Thy1, Tia1, Tial1, Tiam1, Tie1, Timd4, Timeless, Timm10, Timm21, Timm44, Timm8a1,
Timm8a2, Timmdc1, Tinag, Tinagl1, Tinf2, Tiparp, Tirap, Tjp1, Tjp3, Tkfc, Tkt, Tktl2, Tlcd1, Tlcd2, Tlcd3b, Tlcd4, Tle1, Tle2, Tle3, Tle6, Tlk1, Tlk2, Tll1, Tln1, Tlr11,
Tlr12, Tlr4, Tlr5, Tlr9, Tlx3, Tm4sf5, Tm6sf1, Tm6sf2, Tm7sf2, Tm9sf4, Tma16, Tma7, Tmbim6, Tmc2, Tmc3, Tmc4, Tmc5, Tmc6, Tmc7, Tmcc1, Tmcc2, Tmcc3, Tmco1, Tmco5b, Tmed10,
Tmed4, Tmed8, Tmem100, Tmem101, Tmem102, Tmem106a, Tmem11, Tmem120b, Tmem123, Tmem131, Tmem131l, Tmem132c, Tmem132d, Tmem135, Tmem144, Tmem14c, Tmem150b, Tmem151b, Tmem154, Tmem161a, Tmem163, Tmem165, Tmem167, Tmem167b, Tmem17,
Tmem170, Tmem175, Tmem177, Tmem178b, Tmem179b, Tmem182, Tmem192, Tmem196, Tmem200a, Tmem207, Tmem209, Tmem212, Tmem214, Tmem222, Tmem223, Tmem225, Tmem230, Tmem234, Tmem238l, Tmem243, Tmem245, Tmem247, Tmem248, Tmem253, Tmem263,
Tmem265, Tmem37, Tmem43, Tmem44, Tmem45a, Tmem45a2, Tmem52b, Tmem60, Tmem62, Tmem63c, Tmem67, Tmem68, Tmem80, Tmem82, Tmem87b, Tmem94, Tmem97, Tmem9b, Tmf1, Tmie, Tmod1, Tmod2, Tmod4, Tmprss11b, Tmprss11d,
Tmprss15, Tmprss5, Tmprss6, Tmsb15a, Tmt1a3, Tmtc2, Tmtc4, Tmub1, Tmub2, Tmx1, Tnfaip3, Tnfaip8, Tnfaip8l1, Tnfrsf10b, Tnfrsf13b, Tnfrsf14, Tnfrsf18, Tnfrsf22, Tnfrsf8, Tnfrsf9, Tnfsf11, Tnfsf18, Tnfsf8, Tnik, Tnip2,
Tnk1, Tnk2, Tnks2, Tnni3k, Tnp1, Tnpo2, Tnr, Tnrc6c, Tns3, Tns4, Togaram1, Togaram2, Tollip, Tom1l2, Tomm34, Tomm7, Top1, Top2a, Top2b, Top3a, Top3b, Tor2a, Tox, Tox2, Tpbpa,
Tpbpb, Tpd52, Tpd52l2, Tpgs2, Tph1, Tph2, Tpm3, Tpm3-rs7, Tpo, Tpp1, Tpp2, Tppp, Tppp3, Tpr, Tpra1, Tprg1, Tprn, Tpst1, Tpst2, Tpt1, Tra2b, Trabd, Tradd, Traf1, Traf3ip3,
Traf5, Traf6, Traf7, Trafd1, Traip, Traj12, Traj13, Traj15, Traj22, Traj23, Traj27, Traj44, Traj45, Traj46, Traj5, Traj52, Traj58, Trap1, Trappc10, Trappc11, Trappc12, Trappc2, Trappc2b, Trappc3l, Trappc5,
Trav12-1, Trav13n-4, Trav15-1-dv6-1, Trav16, Trav19, Trav3-4, Trav4-2, Trav5d-4, Trav6n-6, Trav7-1, Trav7-6, Trav7n-4, Trbc2, Trbv12-1, Trbv13-2, Trbv17, Trbv2, Trbv23, Trbv3, Trdn, Trdv2-1, Trdv4, Trf, Trgc1, Trgj3,
Trgj4, Trgv1, Trgv2, Trgv3, Trgv4, Trgv5, Trh, Trhde, Triap1, Trib1, Trib2, Tril, Trim12c, Trim2, Trim24, Trim26, Trim30b, Trim36, Trim42, Trim44, Trim5, Trim55, Trim56, Trim59, Trim6,
Trim63, Trim66, Trim7, Trim75, Trim80, Trip11, Trip12, Trip4, Trmt10a, Trmt10b, Trmt10c, Trmt11, Trmt13, Trmt5, Trmt6, Trmt9b, Trnau1ap, Trp53, Trp53bp1, Trp53bp2, Trp53i13, Trp53inp1, Trpc1, Trpc2, Trpc3,
Trpc4ap, Trpc5os, Trpm1, Trpm2, Trpm3, Trpm5, Trpm7, Trps1, Trpv1, Trpv5, Trrap, Trub2, Try10, Try4, Tsc1, Tsc22d1, Tsc22d2, Tsen34, Tsen54, Tsg101, Tsga10, Tsga10ip, Tsga8, Tshb, Tshr,
Tsku, Tsn, Tspan1, Tspan17, Tspan18, Tspan4, Tspan5, Tspan7, Tspan9, Tspear, Tspoap1, Tspyl4, Tsr1, Tsr3, Tstd2, Ttc1, Ttc13, Ttc14, Ttc17, Ttc19, Ttc21b, Ttc23, Ttc23l, Ttc24, Ttc27,
Ttc29, Ttc3, Ttc33, Ttc36, Ttc39a, Ttc39b, Ttc39c, Ttc39d, Ttc4, Ttc7, Ttc8, Ttc9b, Tti1, Ttll10, Ttll11, Ttll12, Ttll4, Ttll5, Ttll7, Ttll9, Ttn, Ttyh3, Tuba1b, Tuba4a, Tubgcp3,
Tubgcp4, Tubgcp5, Tuft1, Tulp1, Tulp3, Tut1, Tut4, Tvp23b, Twf1, Twf2, Twnk, Twsg1, Txlna, Txn2, Txndc11, Txndc12, Txndc15, Txndc9, Txnl4a, Txnrd3, Tyms, Tyr, Tyw3, Tzmp1, U90926,
Uaca, Uap1, Uba1, Uba2, Uba5, Uba7, Ubac1, Ubap1, Ubap2, Ubc, Ube2d2b, Ube2d3, Ube2e1, Ube2e2, Ube2e3, Ube2f, Ube2g2, Ube2i, Ube2j1, Ube2j2, Ube2k, Ube2l6, Ube2m, Ube2q2, Ube2t,
Ube2w, Ube2z, Ube3a, Ube3d, Ube4b, Ubfd1, Ubiad1, Ublcp1, Ubn2, Ubox5, Ubqln2, Ubqln4, Ubr1, Ubr3, Ubr4, Ubr5, Ubtd1, Ubxn10, Ubxn11, Ubxn2a, Ubxn4, Ubxn6, Ubxn8, Uchl1, Uchl5,
Uckl1, Ucma, Ucp1, Ucp2, Ucp3, Uevld, Ufc1, Ufd1, Ugcg, Ugdh, Uggt1, Uggt2, Ugt1a1, Ugt1a10, Ugt2b5, Ugt3a1, Ugt3a2, Ugt8a, Uhrf1, Uhrf2, Ulk1, Ulk2, Ulk4, Umps, Unc13a,
Unc13b, Unc13d, Unc50, Unc80, Unk, Uox, Upb1, Uqcc6, Uqcrb, Uqcrc1, Uqcrc2, Uqcrh, Urah, Urb1, Urgcp, Uros, Use1, Usf1, Ush1c, Ush1g, Usp1, Usp11, Usp13, Usp14, Usp16,
Usp17ld, Usp19, Usp2, Usp20, Usp21, Usp22, Usp28, Usp3, Usp32, Usp33, Usp34, Usp35, Usp39, Usp4, Usp40, Usp42, Usp45, Usp48, Usp49, Usp5, Usp50, Usp54, Usp6nl, Usp9x, Utf1,
Utp18, Utp20, Utp23, Uts2, Uts2b, Uxs1, V1ra8, Vamp4, Vamp8, Vangl1, Vapb, Vars1, Vasp, Vat1, Vav1, Vav2, Vav3, Vax1, Vcam1, Vcan, Vcp, Vcpkmt, Vdac2, Vegfa, Vegfc,
Vegfd, Vgll4, Vhl, Vinac1, Vmn1r11, Vmn1r12, Vmn1r15, Vmn1r178, Vmn1r18, Vmn1r180, Vmn1r181, Vmn1r184, Vmn1r197, Vmn1r198, Vmn1r204, Vmn1r205, Vmn1r206, Vmn1r21, Vmn1r215, Vmn1r217, Vmn1r218, Vmn1r219, Vmn1r224, Vmn1r225, Vmn1r228,
Vmn1r229, Vmn1r23, Vmn1r230, Vmn1r231, Vmn1r233, Vmn1r235, Vmn1r237, Vmn1r26, Vmn1r32, Vmn1r33, Vmn1r38, Vmn1r39, Vmn1r4, Vmn1r49, Vmn1r5, Vmn1r52, Vmn1r54, Vmn1r56, Vmn1r57, Vmn1r64, Vmn1r65, Vmn1r66, Vmn1r68, Vmn1r69, Vmn1r75,
Vmn1r77, Vmn1r82, Vmn1r86, Vmn1r87, Vmn2r10, Vmn2r101, Vmn2r106, Vmn2r11, Vmn2r117, Vmn2r118, Vmn2r12, Vmn2r14, Vmn2r15, Vmn2r16, Vmn2r17, Vmn2r22, Vmn2r23, Vmn2r24, Vmn2r27, Vmn2r4, Vmn2r52, Vmn2r55, Vmn2r56, Vmn2r6, Vmn2r60,
Vmn2r61, Vmn2r66, Vmn2r68, Vmn2r70, Vmn2r71, Vmn2r75, Vmn2r78, Vmn2r8, Vmn2r82, Vmn2r83, Vmn2r84, Vmn2r85, Vmn2r87, Vmn2r88, Vmn2r89, Vmn2r91, Vmn2r94, Vmo1, Vnn1, Vnn3, Vopp1, Vpreb1a, Vpreb3, Vps13d, Vps16,
Vps28, Vps33a, Vps35l, Vps37a, Vps37b, Vps39, Vps41, Vps45, Vps4a, Vps4b, Vps50, Vps51, Vps52, Vps53, Vps54, Vps72, Vps8, Vps9d1, Vrk2, Vrk3, Vsig10, Vsnl1, Vstm5, Vwa1, Vwa3b,
Vwa5a, Vwa5b1, Vwa8, Vwc2, Vwf, Wac, Wap, Wapl, Washc1, Washc3, Wbp11, Wdfy1, Wdfy3, Wdhd1, Wdr1, Wdr11, Wdr12, Wdr17, Wdr20, Wdr24, Wdr26, Wdr27, Wdr31, Wdr33, Wdr37,
Wdr4, Wdr62, Wdr64, Wdr75, Wdr81, Wdr83, Wdr86, Wdr90, Wdr91, Wdr95, Wdsub1, Wdtc1, Wee2, Wfdc11, Wfdc12, Wfdc15a, Wfdc15b, Wfdc16, Wfdc18, Wfdc21, Wfdc9, Whamm, Whrn, Wipf1, Wipf3,
Wipi1, Wipi2, Wiz, Wls, Wnk1, Wnt5a, Wnt8b, Wrap53, Wsb2, Wscd1, Wwc1, Wwox, Wwp1, Xaf1, Xcl1, Xdh, Xiap, Xirp2, Xkr4, Xkr6, Xkr7, Xlr3a, Xndc1, Xntrpc, Xpa,
Xpnpep1, Xpnpep2, Xpo1, Xpo4, Xpo6, Xpr1, Xrcc2, Xrcc4, Xrcc5, Xrcc6, Xrn1, Xxylt1, Yae1d1, Yap1, Yars1, Yars2, Ybx2, Ydjc, Yipf1, Yipf2, Yipf3, Yipf5, Yipf7, Ykt6, Ylpm1,
Ypel3, Ythdc1, Ythdc2, Ythdf1, Ythdf2, Ywhaq, Ywhaz, Yy1, Zan, Zar1l, Zbp1, Zbtb1, Zbtb11, Zbtb17, Zbtb18, Zbtb20, Zbtb21, Zbtb22, Zbtb25, Zbtb26, Zbtb32, Zbtb38, Zbtb4, Zbtb41, Zbtb49,
Zbtb6, Zbtb7a, Zbtb7b, Zbtb7c, Zbtb8b, Zc2hc1b, Zc2hc1c, Zc3h10, Zc3h11a, Zc3h11d, Zc3h12b, Zc3h12d, Zc3h14, Zc3h15, Zc3h18, Zc3h6, Zc3h7a, Zc3hav1, Zc3hc1, Zcchc10, Zcchc14, Zcchc4, Zcchc8, Zcrb1, Zdhhc12,
Zdhhc18, Zdhhc2, Zdhhc22, Zdhhc4, Zdhhc6, Zdhhc7, Zeb1, Zeb2, Zer1, Zfand1, Zfand4, Zfand5, Zfand6, Zfc3h1, Zfhx2, Zfhx4, Zfp1001, Zfp1006, Zfp106, Zfp110, Zfp111, Zfp113, Zfp119b, Zfp12, Zfp141,
Zfp142, Zfp148, Zfp157, Zfp160, Zfp169, Zfp185, Zfp2, Zfp212, Zfp217, Zfp219, Zfp260, Zfp28, Zfp280d, Zfp286, Zfp296, Zfp318, Zfp322a, Zfp326, Zfp354c, Zfp362, Zfp365, Zfp367, Zfp37, Zfp385b, Zfp40,
Zfp407, Zfp408, Zfp423, Zfp426, Zfp442, Zfp444, Zfp446, Zfp451, Zfp454, Zfp46, Zfp462, Zfp473, Zfp488, Zfp493, Zfp507, Zfp511, Zfp512, Zfp512b, Zfp516, Zfp526, Zfp553, Zfp558, Zfp563, Zfp568, Zfp57,
Zfp58, Zfp583, Zfp592, Zfp595, Zfp60, Zfp606, Zfp61, Zfp638, Zfp65, Zfp652, Zfp653, Zfp655, Zfp658, Zfp667, Zfp672, Zfp68, Zfp683, Zfp688, Zfp69, Zfp696, Zfp704, Zfp708, Zfp729a, Zfp735, Zfp747l1,
Zfp759, Zfp760, Zfp764, Zfp777, Zfp781a, Zfp784, Zfp788, Zfp799, Zfp800, Zfp81, Zfp811, Zfp819, Zfp827, Zfp830, Zfp850, Zfp867, Zfp869, Zfp87, Zfp871, Zfp872, Zfp874a, Zfp879, Zfp90, Zfp930, Zfp932,
Zfp935, Zfp938, Zfp946, Zfp950, Zfp951, Zfp960, Zfp961, Zfp963, Zfp964, Zfp976, Zfp977, Zfp982, Zfp983, Zfp984, Zfp988, Zfp994, Zfp995, Zfp998, Zfpm1, Zfr, Zfyve1, Zfyve16, Zfyve19, Zfyve27, Zglp1,
Zic4, Zim1, Zkscan1, Zkscan16, Zkscan2, Zkscan3, Zkscan5, Zmiz2, Zmpste24, Zmym2, Zmym3, Zmym4, Zmym6, Zmynd12, Zmynd19, Zmynd8, Znrf1, Zpbp, Zpld2, Zranb1, Zranb2, Zranb3, Zscan10, Zscan21, Zscan29,
Zswim1, Zswim2, Zswim3, Zwilch, Zxdc, Zzef1, Zzz3

Transcription factor: Baz1b (bromodomain adjacent to zinc finger domain, 1B)
